# Antimycin A CTD 00005427

Organism: Homo sapiens
Source: Enrichr library DSigDB
Set type: genes related to a drug: targets, kinase assay hits, perturbation signatures and literature links
Resource: http://tanlab.ucdenver.edu/DSigDB/DSigDBv1.0/

Genes (26):
- BCL2 (BCL2 apoptosis regulator)
- CCL2 (C-C motif chemokine ligand 2)
- CCL3 (C-C motif chemokine ligand 3)
- CCL4 (C-C motif chemokine ligand 4)
- CCL5 (C-C motif chemokine ligand 5)
- CCNA2 (cyclin A2)
- CCNB1 (cyclin B1)
- CD14 (CD14 molecule)
- CD38 (CD38 molecule)
- CP (ceruloplasmin)
- CXCL8 (C-X-C motif chemokine ligand 8)
- ELAVL1 (ELAV like RNA binding protein 1)
- FAS (Fas cell surface death receptor)
- HSD17B10 (hydroxysteroid 17-beta dehydrogenase 10)
- ICAM1 (intercellular adhesion molecule 1)
- IL1B (interleukin 1 beta)
- IL6R (interleukin 6 receptor)
- JUN (Jun proto-oncogene, AP-1 transcription factor subunit)
- MAPK14 (mitogen-activated protein kinase 14)
- MMP2 (matrix metallopeptidase 2)
- NFE2L2 (NFE2 like bZIP transcription factor 2)
- PARP1 (poly(ADP-ribose) polymerase 1)
- SOD2 (superoxide dismutase 2)
- TDP1 (tyrosyl-DNA phosphodiesterase 1)
- TNF (tumor necrosis factor)
- VEGFA (vascular endothelial growth factor A)
